Organism: Saccharomyces cerevisiae S288C
Source: Gene Ontology annotations
Aspect: cellular component
Evidence codes: IBA biological aspect of ancestor; IDA direct assay; IEA electronic annotation; IPI physical interaction

Genes annotated directly (4):
- POL31: part of, IPI PMID:19487673; IDA PMID:22711820; IDA PMID:23066099
- POL32: part of, IPI PMID:19487673; IDA PMID:22711820; IDA PMID:23066099
- REV3: part of, IPI PMID:19487673; IDA PMID:22711820; IDA PMID:23066099; IDA PMID:8658138; 2 more
- REV7 (Rev7p): part of, IPI PMID:19487673; IDA PMID:22711820; IDA PMID:23066099; IDA PMID:8658138; 1 more

GO term: zeta DNA polymerase complex
A heterodimeric DNA polymerase complex that catalyzes error-prone DNA synthesis in contexts such as translesion synthesis and double-stranded break repair. First characterized in Saccharomyces, in which the subunits are Rev3p and Rev7p; a third protein, Rev1p, is often associated with the polymerase dimer.
Identifier: GO:0016035
Parent terms: is a DNA polymerase complex
